Organism: Arabidopsis thaliana
Source: Gene Ontology annotations
Aspect: biological process
Evidence codes: IBA biological aspect of ancestor

Genes annotated directly (1):
- ABCD1 (peroxisomal ABC transporter 1): involved in, IBA

GO term: long-chain fatty acid import into peroxisome
The directed movement of a long-chain fatty acid into a peroxisome. A long-chain fatty acid has an aliphatic tail containing 13 to 22 carbons.
Identifier: GO:0015910
Synonyms: peroxisomal long-chain fatty acid import; peroxisomal long-chain fatty acid uptake
Parent terms: is a long-chain fatty acid transport; is a peroxisomal membrane transport; is a intracellular lipid transport; is a fatty acid transmembrane transport
